GO term: regulation of toll-like receptor 4 signaling pathway
Species: Canis lupus familiaris
Database: Gene Ontology annotations
Description: Any process that modulates the frequency, rate, or extent of toll-like receptor 4 signaling pathway.
Identifier: GO:0034143
Synonyms: regulation of TLR4 signaling pathway; regulation of toll-like receptor 4 signalling pathway
Parent terms: is a regulation of pattern recognition receptor signaling pathway
Regulates: regulates toll-like receptor 4 signaling pathway
Child terms with annotated genes: negative regulation of toll-like receptor 4 signaling pathway (5); positive regulation of toll-like receptor 4 signaling pathway (8)
Aspect: biological process
Evidence codes: IEA electronic annotation

Genes annotated directly (2):
- APPL2 (adaptor protein, phosphotyrosine interacting with PH domain and leucine zipper 2): involved in, IEA
- APPL1 (adaptor protein, phosphotyrosine interacting with PH domain and leucine zipper 1): involved in, IEA

Further genes annotated to more specific terms (13):
LTF CD36 IFI35 TRIM32 PTPN22 BPIFB1 NR1D1 ZNRF1 TAX1BP1 F2RL1 LBP MFHAS1 WDFY1
